Organism: Mus musculus
Source: Enrichr library MGI Mammalian Phenotype Level 4 2024
Set type: genes associated with a phenotype
Resource: http://www.informatics.jax.org/

Genes (130):
- Sf3b3 (splicing factor 3b, subunit 3)
- Lmx1b (LIM homeobox transcription factor 1 beta)
- Tmem108 (transmembrane protein 108)
- Sh3pxd2b (SH3 and PX domains 2B)
- Vps26c (VPS26 endosomal protein sorting factor C)
- Tgfbi (transforming growth factor, beta induced)
- Efna4 (ephrin A4)
- Ankrd35 (ankyrin repeat domain 35)
- Dap (death-associated protein)
- Trpa1 (transient receptor potential cation channel, subfamily A, member 1)
- Pitx2 (paired-like homeodomain transcription factor 2)
- Pex3 (peroxisomal biogenesis factor 3)
- Frem1 (Fras1 related extracellular matrix protein 1)
- Pah (phenylalanine hydroxylase)
- Ahcyl1 (S-adenosylhomocysteine hydrolase-like 1)
- Ppat (phosphoribosyl pyrophosphate amidotransferase)
- Egr1 (early growth response 1)
- Npc1 (NPC intracellular cholesterol transporter 1)
- Frem2 (Fras1 related extracellular matrix protein 2)
- Adam17 (a disintegrin and metallopeptidase domain 17)
- Pygo2 (pygopus 2)
- Dsc2 (desmocollin 2)
- Dsg1a (desmoglein 1 alpha)
- Cryba2 (crystallin, beta A2)
- Ccr3 (C-C motif chemokine receptor 3)
- Map3k1 (mitogen-activated protein kinase kinase kinase 1)
- Gja8 (gap junction protein, alpha 8)
- Ncs1 (neuronal calcium sensor 1)
- Hip1 (huntingtin interacting protein 1)
- Anpep (alanyl aminopeptidase, membrane)
- Arsb (arylsulfatase B)
- Ltn1 (listerin E3 ubiquitin protein ligase 1)
- Asxl1 (ASXL transcriptional regulator 1)
- Tfap2a (transcription factor AP-2, alpha)
- Ik (IK cytokine)
- Lum (lumican)
- Sdr42e1 (short chain dehydrogenase/reductase family 42E, member 1)
- Thbs1 (thrombospondin 1)
- Idua (iduronidase, alpha-L)
- Galns (galactosamine (N-acetyl)-6-sulfatase)
- Spns2 (SPNS lysolipid transporter 2, sphingosine-1-phosphate)
- Agap1 (ArfGAP with GTPase domain, ankyrin repeat and PH domain 1)
- Ogn (osteoglycin)
- Pitx1 (paired-like homeodomain transcription factor 1)
- Slc17a2 (solute carrier family 17 (sodium phosphate), member 2)
- Spry4 (sprouty RTK signaling antagonist 4)
- Cidea (cell death-inducing DNA fragmentation factor, alpha subunit-like effector A)
- Nfil3 (nuclear factor, interleukin 3, regulated)
- Inpp1 (inositol polyphosphate-1-phosphatase)
- ZNF469
- Lmna (lamin A)
- Ppp1r13l (protein phosphatase 1, regulatory subunit 13 like)
- Elk4 (ETS transcription factor ELK4)
- Slc25a28 (solute carrier family 25, member 28)
- Fgf10 (fibroblast growth factor 10)
- Fbxo21 (F-box protein 21)
- Abcb5 (ATP-binding cassette, sub-family B member 5)
- Trrap (transformation/transcription domain-associated protein)
- Chst5 (carbohydrate sulfotransferase 5)
- Krt12 (keratin 12)
- Dstn (destrin)
- Gtpbp10 (GTP-binding protein 10 (putative))
- AHSA2P
- Meis2 (Meis homeobox 2)
- Kat14 (lysine acetyltransferase 14)
- Far2 (fatty acyl CoA reductase 2)
- Ifi27 (interferon, alpha-inducible protein 27)
- Aspa (aspartoacylase)
- Stat1 (signal transducer and activator of transcription 1)
- Chmp3 (charged multivesicular body protein 3)
- Nfkb1 (nuclear factor of kappa light polypeptide gene enhancer in B cells 1, p105)
- B3gnt7 (UDP-GlcNAc:betaGal beta-1,3-N-acetylglucosaminyltransferase 7)
- Irx3 (Iroquois related homeobox 3)
- Eda (ectodysplasin-A)
- Golga1 (golgin A1)
- Tacr3 (tachykinin receptor 3)
- Efna5 (ephrin A5)
- Nsun2 (NOL1/NOP2/Sun domain family member 2)
- Tmem63b (transmembrane protein 63b)
- Zc3h13 (zinc finger CCCH type containing 13)
- Myo10 (myosin X)
- Pnldc1 (poly(A)-specific ribonuclease (PARN)-like domain containing 1)
- Dnm1l (dynamin 1-like)
- Foxe3 (forkhead box E3)
- Glyctk (glycerate kinase)
- Coq6 (coenzyme Q6 monooxygenase)
- Lgr4 (leucine-rich repeat-containing G protein-coupled receptor 4)
- Dusp11 (dual specificity phosphatase 11 (RNA/RNP complex 1-interacting))
- Neurod2 (neurogenic differentiation 2)
- Bmp4 (bone morphogenetic protein 4)
- Sik3 (SIK family kinase 3)
- Gas1 (growth arrest specific 1)
- Mcph1 (microcephaly, primary autosomal recessive 1)
- Thap1 (THAP domain containing, apoptosis associated protein 1)
- Pltp (phospholipid transfer protein)
- Mab21l1 (mab-21-like 1)
- Prmt3 (protein arginine N-methyltransferase 3)
- Col4a1 (collagen, type IV, alpha 1)
- Msx2 (msh homeobox 2)
- Ube3b (ubiquitin protein ligase E3B)
- Adcyap1 (adenylate cyclase activating polypeptide 1)
- Bltp2 (bridge-like lipid transfer protein family member 2)
- Cog6 (component of oligomeric golgi complex 6)
- Pax6 (paired box 6)
- Zc3h14 (zinc finger CCCH type containing 14)
- Pex6 (peroxisomal biogenesis factor 6)
- Edaradd (EDAR associated via death domain)
- Cryab (crystallin, alpha B)
- Cstb (cystatin B)
- Bmal1 (basic helix-loop-helix ARNT like 1)
- Rnf168 (ring finger protein 168)
- Zdhhc16 (zinc finger, DHHC domain containing 16)
- Klhl5 (kelch-like 5)
- Pepd (peptidase D)
- Limk2 (LIM domain kinase 2)
- Nab2 (Ngfi-A binding protein 2)
- Dhx40 (DEAH-box helicase 40)
- Col5a2 (collagen, type V, alpha 2)
- Cdc14b (CDC14 cell division cycle 14B)
- Pfn1 (profilin 1)
- Abi2 (abl interactor 2)
- Plg (plasminogen)
- Dkk2 (dickkopf WNT signaling pathway inhibitor 2)
- Prdm4 (PR domain containing 4)
- Grb7 (growth factor receptor bound protein 7)
- Drc11 (dynein regulatory complex subunit 11)
- Itgb4 (integrin beta 4)
- Hsf4 (heat shock transcription factor 4)
- Foxc1 (forkhead box C1)
- Camsap3 (calmodulin regulated spectrin-associated protein family, member 3)

Gene set: Abnormal Cornea Morphology MP:0001312
